GO0060013 righting reflex
Homo sapiens, miEAA, miRWalk GO mature

microRNAs (5):
- hsa-mir-31
- hsa-miR-16-5p
- hsa-miR-31-5p
- hsa-miR-335-5p
- hsa-let-7e-5p
